Organism: Rattus norvegicus
Source: Gene Ontology annotations
Aspect: molecular function
Evidence codes: IBA biological aspect of ancestor; IEA electronic annotation; ISO sequence orthology

Genes annotated directly (1):
- Aldh18a1 (aldehyde dehydrogenase 18 family, member A1): enables, IEA; IBA; ISO

GO term: glutamate-5-semialdehyde dehydrogenase (NADP+) activity
Catalysis of the reaction: L-glutamate 5-semialdehyde + NADP+ + phosphate = L-glutamyl 5-phosphate + H+ + NADPH.
Identifier: GO:0004350
Synonyms: glutamate-phosphate reductase activity; glutamylphosphate reductase activity
Parent terms: is a oxidoreductase activity, acting on the aldehyde or oxo group of donors, NAD or NADP as acceptor
